# nutrient

Organism: Homo sapiens
Source: Harmonizome dataset GeneRIF Biological Term Annotations
Set type: biological term
Association: gene-biological term associations from literature-supported statements describing functions of genes
Measurement: association by literature curation

Genes (87):
GDF3, HSD11B2, PRKAB1, NRP1, SIRT6, ERBB4, SIRT1, RALB, RHEB, IGFBP1, ATF4, SSTR2, MIR125B1, UCP2, RHEBL1, PIK3CA, ATG13, KEAP1, FOXA2, NPR1, FFAR4, BECN1, TP53, GHRL, KDM7A,
G6PD, FLCN, ATM, ERBB2, FGF21, SLC38A2, YAP1, FTO, CASP8, USP33, FKBP8, TIGAR, SQSTM1, TRIB3, MIF, SLC5A1, PPARA, VEGFA, HSPA5, ATF3, MYB, FOLH1, PKM, NRP2, RB1CC1,
IGF2, NOX4, NOS3, INS, KDR, ULK1, ACVR1C, EEF2K, IGF1, PPARGC1A, SLC2A5, RRN3, MIR24-1, RPS6KB1, PRKAA2, HMOX1, LEPR, STAT3, IAPP, FOXO1, URI1, TNF, RPTOR, RBP4, PDCD4,
MAP1LC3A, NUAK1, LEP, TERT, EGFR, PPP1CC, MTOR, FNIP1, SLC2A3, EIF4G1, BCL2L1, ACLY
